Organism: Homo sapiens
Source: ChEA3 tissue library, adipose
Content: genes co-expressed with the factor in samples of this tissue

Co-expressed genes (300):
STOX2, VENTX, Z97634.3, BACH2, DNASE1, RBM23, SUZ12P1, RAD54L2, DCUN1D3, TRIM38, PLEKHA1, WNT3, MRE11, STX3, NMD3, NABP1, TNFSF13B, BRD3, CHST5, PAN3, SRSF6, DNMT3A, ZNF333, P2RX4, RAB21,
TMEM154, ZNF100, TIAL1, MPZL3, RUNX3, ASAP1, HRK, ZBTB20, KAT7, ANKS1B, CD47, U2AF1L4, SPATA17, LRRC4C, ZNG1E, CCNI2, HINFP, PAK3, ZNF527, MOGAT3, PDGFA, RPS2P45, CNKSR2, AC000367.1, ASB15,
CELF4, FAM110D, RP11-480O10.2, RP11-350G24.2, RPRD2, TOX4, RP11-334E6.2, HEPACAM, MARVELD3, CTSLP2, RIPPLY3, RP5-994D16.11, RP11-93O17.2, PIAS2, NPAS3, ABHD18, KIAA1210, SERPINB9, HMGN1P14, CDKAL1, AC073055.2, HDAC9, PCNX2, SHOX, RP11-473P24.2,
PHIP, ADH6, CDC42SE1, SENP2, RP11-628J14.1, SYT14, ZNF66, CDH7, RPS3AP46, GPR35, EFR3B, GJD2, ZNF652, AMER3, RAD52, LLNLF-187D8.1, RP4-569D19.5, UBTFL9, RAD51C, ZNF836, ZNF70, CD226, CPNE5, PCDHB1, CYP1A2,
ABCD4, MAFF, PRRT2, AFMID, OCLN, FMR1, SPATA4, ENTPD1, ATP1B2, PRRG3, RIC3, TNFRSF13C, MYO9A, HNF1B, GRM3, SKIDA1, IL5RA, MS4A10, FAM76A, C16orf54, RP11-43P5.1, TRIM41, WDR36, ZNF284, AC091493.1,
SLX4IP, GDPGP1, TRIM72, UPF2, USP49, SENP5, SLC15A1, PLCE1, LRRC69, RP11-617J18.1, CPEB1, SLC35F1, ZNF570, PDZD7, APOBEC3D, PCDHB9, TMEM144, OSBPL6, ONECUT2, KAT8, PARD6B, DCLRE1C, SUSD6, CTD-2062F14.2, SDC3,
RPGRIP1, CEP41, ICA1L, FAM110B, ZNF578, DOK2, CTD-2369P2.10, KXD1, FAM234B, B3GAT2, FGF18, RBM33, GPR85, ERCC4, CELF5, NHLRC2, EPPK1, PCSK6, SLITRK5, STK31, RND2, PAX1, RBM41, BCDIN3D, MYOG,
CNR2, HACE1, KCNMB1, RP11-38O23.4, SCYL3, GABBR2, KCNJ3, GBP1P1, WDR31, TBX5, ELAVL3, SYT12, HAUS5, LRRC37A, GPATCH2, EGLN3, GINS4, KCNMB4, SAMD12, LANCL3, ADNP, CCR4, HAUS3, RP11-503N18.5, PPIAL4G,
LDB3, MS4A2, CYCSP35, RP11-229P13.2, GNAZ, ZNF414, CACNG2, EMX2, EYA1, SHISA2, CAMK2B, SLC3A1, NPFFR1, PPARA, PGBD4, PPM1N, NUDT6, ACVR2A, SFI1, METTL8, STRIP2, PTGIR, TBR1, CDKL1, SLC60A2P1,
CH17-64J14.4, LIPH, VAMP2, PLEKHG1, MYO15A, SLC41A2, RSRC1, PRLHR, AL513523.1, AL513523.2, INTS6, ADRB1, SLC17A8, SLC30A7, ZNF268, PRDM1, RNASEH2B, FGF8, GCNT4, PAX5, ZC3HAV1, CD3G, PLEKHA3, ZNF280B, PITX1,
SLFN13, ALG14, STAG2, BTBD7P1, PIGR, ZNF641, GRIN2A, CFAP157, CACNA1A, SLCO3A1, PCDHA5, FOXP2, PCDH17, PIGX, MMS22L, ANK3, CSMD1, SLC24A1, VDAC1P8, MIA2, SCIN, ATXN7, SYCP3, ZNF506, SLC25A48,
PXMP4, EFCAB11, SLC43A2, ZNF688, BTBD9, ZNF546, PARP12, DPP6, PPIL6, PRKN, MIR1915HG, PDE11A, IFT88, SCUBE1, RAP2C, COA6, KPNB1, DAAM1, CRPPA, SP110, TTC39C, MYO3B, PATJ, SHROOM1, RALYL

Transcription factor: ETV6 (ETS variant transcription factor 6)
